microRNA set: cell growth involved in cardiac muscle cell development (GO:0061049)
Species: Rattus norvegicus
Database: miEAA, GO Annotations indirect mature

microRNAs (4):
- rno-miR-1-3p
- rno-miR-145-5p
- rno-miR-30c-5p
- rno-miR-9a-5p
